genital herpes
Rattus norvegicus, Rat Genome Database disease ontology annotations

A herpes simplex that results in infection located in genital system, or located in rectum, has material basis in Human herpesvirus 1 (Simplexvirus humanalpha1) or 2 (Simplexvirus humanalpha2), which is transmitted by sexual contact. The infection has symptom sores, has symptom fever, and has symptom swollen glands.

Identifier: DOID:8704
Synonyms: genital herpes simplex; herpes genitalia; herpes genitalis; Herpes Simplex Virus Genital Infection; venereal herpes; virus-genital herpes
Parent terms: is a herpes simplex; is a Viral Sexually Transmitted Diseases
Evidence codes: ISO sequence orthology

Genes annotated directly (9):
- Ccl5 (C-C motif chemokine ligand 5): ISO PMID:12502811
- Ifnar1 (interferon alpha and beta receptor subunit 1): exacerbates, ISO PMID:28264883
- Ifng (interferon gamma): ISO PMID:10366565
- Il21 (interleukin 21): treatment, ISO PMID:24358128
- Il3 (interleukin 3): ISO PMID:21175248
- Irf9 (interferon regulatory factor 9): exacerbates, ISO PMID:28264883
- Nfe2l2 (NFE2 like bZIP transcription factor 2): ameliorates, ISO PMID:31555293
- Rnasel (ribonuclease L): severity, ISO PMID:17157346
- Stat4 (signal transducer and activator of transcription 4): severity, ISO PMID:22718836 | treatment, ISO PMID:22718836
